Organism: Xenopus tropicalis
Source: Alliance of Genome Resources disease annotations
Evidence codes: IEA electronic annotation

Associated genes (16):
- ace (angiotensin I converting enzyme): marker via orthology, IEA based on ACE (Hsa)
- ccl5 (chemokine (C-C motif) ligand 5): marker via orthology, IEA based on CCL5 (Hsa)
- ccr2 (chemokine (C-C motif) receptor 2): marker via orthology, IEA based on CCR3 (Hsa)
- cxcl10 (C-X-C motif chemokine ligand 10): marker via orthology, IEA based on CXCL10 (Hsa)
- cxcl9 (C-X-C motif chemokine ligand 9): marker via orthology, IEA based on CXCL10 (Hsa)
- cxcr3.2 (C-X-C motif chemokine receptor 3 gene 2): marker via orthology, IEA based on CXCR3 (Hsa)
- il1b (interleukin 1 beta): marker via orthology, IEA based on IL1B (Hsa) | implicated via orthology, IEA based on Il1b (Rno)
- LOC105946938 (interleukin-1 beta-like): marker via orthology, IEA based on IL1B (Hsa) | implicated via orthology, IEA based on Il1b (Rno)
- nos2 (nitric oxide synthase 2): marker via orthology, IEA based on NOS2 (Hsa)
- sftpa (surfactant, pulmonary-associated protein A): marker via orthology, IEA based on SFTPA1 (Hsa)
- tap1 (transporter 1, ATP-binding cassette, sub-family B (MDR/TAP)): implicated via orthology, IEA based on TAP1 (Hsa)
- tnc (tenascin C): marker via orthology, IEA based on TNC (Hsa)
- tnf (tumor necrosis factor): implicated via orthology, IEA based on TNF (Hsa)
- tnfrsf1a (TNF receptor superfamily member 1A): marker via orthology, IEA based on TNFRSF1A (Hsa)
- vegfa (vascular endothelial growth factor A): marker via orthology, IEA based on VEGFA (Hsa)
- vegfb (vascular endothelial growth factor B): marker via orthology, IEA based on VEGFA (Hsa)

Further genes annotated to more specific terms (1):
muc1

Disease: extrinsic allergic alveolitis
An interstitial lung disease involving inflammation of alveoli and smallest airways (bronchioles) of the lung caused by an allergic reaction to inhaled organic dusts containing microorganisms or proteins, and chemicals. Symptoms include chills, cough, fever, malaise, shortness of breath, loss of appetite and weight loss.
Identifier: DOID:841
Synonyms: extrinsic allergic alveolitides; hypersensitivity pneumonitides; hypersensitivity pneumonitis
Parent terms: is a respiratory allergy; is a interstitial lung disease
Child terms with annotated genes: bird fancier's lung (1); farmer's lung (1)
